Organism: Homo sapiens
Source: miEAA, NPInter mature

microRNAs (12):
- hsa-miR-130a-3p
- hsa-miR-130b-3p
- hsa-miR-154-3p
- hsa-miR-155-3p
- hsa-miR-29a-5p
- hsa-miR-29b-2-5p
- hsa-miR-301a-3p
- hsa-miR-301b-3p
- hsa-miR-382-5p
- hsa-miR-409-5p
- hsa-miR-431-5p
- hsa-miR-493-5p

microRNA set: ZBED3-AS1
